# Pparg (peroxisome proliferator activated receptor gamma) (part 3 of 5)

Organism: Mus musculus
Source: TFLink, small- and large-scale evidence

Targets, continued:
Ttbk1, Cdk15, Casp3, Entpd5, Ngp, Usp2, Pkd2l1, Slc49a4, Myh7b, Thoc3, Fam163b, Zcchc7, Rfx2, Trpc2, Defb36, Or9g3, Klf11, Trpt1, Spdye4a, Arg1, Prelid3b, Krtap13-23, Araf, Fh1, Ucn3,
Chn1, Aph1b, Cnr2, Lims2, Rnf44, Asb12, Msn, Zbed4, Arid1b, Slc38a1, Nop56, Igkv3-4, Postn, Haghl, Wwtr1, Lmtk3, Vmn1r191, Zfp516, Rpa3, Wfdc10, Mycl, Kcnf1, Gm10912, Wdr11, Cntn6,
Kiss1, Nfyb, Marcks, Lias, St3gal3, Cdhr4, Sh3bp1, Ugdh, Niban3, Kcnh2, Pgam1, Tmem79, Ppp2r1b, Tmem131, Tdrd7, Tsen2, Haus6, Serpina3j, Ciao2a, Rnft2, Vrk3, Gabpb1, A930003A15Rik, Exoc4, Dynlrb1,
Gm5142, Psmb2, Rab31, Cfap69, Snap23, Or5b24, Tmem19, Osbp2, Dnah7a, Myh4, Setd7, Ccser1, Cdca3, Ubap2, Susd6, Ctdp1, Hpcal4, Prkab2, Coro2a, Wbp1l, Mpl, Taco1, Fra10ac1, Thoc7, Fgf11,
Nscme3l, Tyrobp, Dlc1, Rprd1a, Carm1, Ildr2, Tnfrsf26, Fcnb, 1700064H15Rik, Inpp5b, Dvl2, Asxl1, Wdr91, Krtap9-22, Tbc1d20, Fbxl21, Marcksl1, Bex6, Gramd1b, Kri1, Trav14-1, Or4a47, Flywch1, Flt3l, Pfkfb3,
Crebzf, Akirin1, Odad2, Jph1, H2-Q4, Taf8, Uchl1, Dnaja4, Phf11a, Slc17a8, Ttpa, Defb37, Prap1, Zswim9, Polr1f, Ptger3, Adcyap1r1, Plau, Gal3st1, Mybbp1a, Snrnp40, Hmgn2, Foxa1, Alg10, Trbv13-2,
Mysm1, Pcdhga4, Stip1, Peg10, Lrrc46, Rnf24, Senp7, Thap7, Tprn, Glyctk, Grap, Golga3, Clba1, Xpo6, Or13p5, Rps12, Pwwp3a, Ccdc146, Tnrc6c, Ctr9, Tesk1, Smc2, Cdh3, Ubxn10, Lman1,
Rbm25, Or2b4, Ppard, Cstf3, Mpzl2, Ndufaf8, Blmh, Odf2l, Zfp658, Fgl2, Vma12, Glt8d1, Arx, Gm11939, Strit1, Hpca, Nrros, Il7, Gpsm2, Fstl1, Slc22a4, Rab39b, Tnfsf12, C1qtnf4, Scpppq1,
Coq8a, Tax1bp3, Ccdc136, Phf19, Smim3, Ccnh, Abca6, Hspbp1, Serpinb6d, Nsmce1, En1, Tamalin, Tamm41, Zfp397, Epg5, Ddx19b, Abca5, Cpsf4, Plekha6, Mroh9, Trim47, Asgr1, Trgc4, Gpt, 4931422A03Rik,
Yipf7, Plekha1, Cd59b, Xkr6, Traj38, Rps27, Fgf1, Ovgp1, Rpf1, H2-T22, Brd3, Trappc6a, Gm21992, Cpne6, Sema5b, Mtbp, Dennd4c, Smg9, Stard5, Mrps28, Grxcr1, Nedd4, Grik2, Casp1, Foxb1,
Gm10309, Ddx51, Tex9, H2ac4, Pcnx3, Cd9, Ctnnbip1, Psg29, Ncs1, Anxa11, Rab11fip5, Nepn, Zfp672, Trim27, Rhbdd3, Aldh3a2, Gpn3, Hnrnpu, Wdr76, Zfp788, Olfm4, Arhgap21, Ms4a3, Mansc4, Pla2g4d,
Eif4a3, D430019H16Rik, Lhx2, Gdf1, Ighv1-67, Tssk6, Igfbp5, Mstn, Ap2m1, Cacna1b, Gadd45gip1, Mmp14, Cr1l, Dzip3, Cmip, Clic3, Faap24, Thumpd3, Mc2r, Vpreb1a, Cd274, Igsf10, Zmym4, Trip4, Or14j3,
Fpgs, Trmt2a, Kat8, Pip4k2a, Crk, Mns1, Epb41l1, Polr2c, Mtrr, Tssc4, Abca17, Drp2, Ppp2r5d, Larp7, Gje1, Pdx1, Egfl8, Gata3os, Pwp1, U90926, Efna1, Hoxb5, Ocrl, Atad2, Palm,
Or4c110, Card14, Igkv8-27, 2510039O18Rik, Polr1g, Lce3d, Ppdpf, Stmnd1, Nlrp1a, Adamts15, Krtap12-21, Cuedc2, Creb3l4, Fam227b, Meox1, Krtap10-25, Serpina5, Myom1, Pik3r2, Casp6, Smim19, Hdgfl3, Ifna2, Pmis2, Phb2,
Tbc1d1, Zfp711, Stac2, Ppp1r15a, Txndc16, Naa12, Apex2, Nphs1, Kcna3, Mif4gd, Inhba, Zfp719, Meikin, Pla2g12a, Zfhx3, Spata31f1a, Vipr1, Dnai1, Pon1, Ccdc73, Scp2, Vmn1r77, Msmb, Zfp800, Zg16,
Irak4, Fgd2, Gm14569, Vmn2r67, Xylt2, Ercc3, Edem2, Col5a2, Gabrr2, Htr1f, Or8b36, Slfnl1, Mlst8, Iqcf1, Catsperg1, Myo15a, 6030498E09Rik, Rai1, Cyp2d40, Zmat2, Tmem191, Sema4c, Gsx2, Zbtb33, Gid8,
Btc, Arhgef25, Dhrs2, Dmbt1, Gm14305, Tmem126b, Mei1, Tagap, Nfx1, Tespa1, Zbtb45, Akr1c13, Iqgap2, Sf3b2, Habp2, Pgam2, Otud5, Armh2, Cox10, Actn1, Psmd2, Cimip2b, Adcy7, Depdc7, Pak1,
Emc2, Coro1c, Ercc6l, Os9, Gapvd1, Copg2, Slc4a9, Ccdc196, Bicc1, Cfap91, Mpp7, Hmgn3, Syt8, Gtf3c5, Tcerg1l, C1qtnf7, Cdk19, 1700001J03Rik, Naip5, Mapre3, Adss1, Traj7, Iftap, Prdm2, Gmds,
Tom1l2, Nos3, Or10a49, Arf3, Odc1, Pgbd1, Cfd, Asphd2, Rpl3, Ago3, Bgn, Nfe2l3, Zfp68, Ddx31, Gm29094, Mtnd4l, Rnf166, Mrpl22, C1qc, Macroh2a1, Slc2a7, A930002H24Rik, Dennd6a, Iws1, Lsm1,
Mtnap1, Has1, Tomt, Th, Nup50, Rilpl2, Bloc1s5, Cst13, Vps25, Urb2, Tas2r123, Nacc2, Zkscan17, H2-M10.4, Kiz, Elp5, Ywhaq, Otop2, Ncapg, Igkv1-117, Sema4f, Umodl1, Zfp995, Slc16a12, Exoc3l4,
Hoxb3, Tspyl2, Shcbp1, Lars2, Rassf4, Card11, Atp6v1a, P2rx4, Agbl4, Gm10961, Igflr1, Trmt112, Sema3e, Pcbp3, Bsph2, Ubr1, Mpv17l, Or51k7, Igsf23, Shisa3, Or4c127, Nprl3, Rpp14, Vat1, Ppp1r21,
Sytl2, Lypd5, Sir2l1, Ppp1r9a, Cdc73, Csrp3, Mtmr3, Or8u10, Prss33, Lacc1, Rab12, Strn, Klhdc8b, Or7g18, Ercc2, Fnta, Thsd7b, Defb22, Xpr1, 4930503B20Rik, Zfp866, St14, Txnrd2, Pdk2, Serp2,
Usp22, Bag2, Trim36, Ttc23, Myo1f, Mrpl38, Elmo1, Ino80b, Eci2, Klc1, Il31ra, Top6bl, Aldh7a1, Spmip11, Shank3, Vps26a, Serpinb9, Nop16, Cox5b, Tmtc3, Pcmtd1, Or5d36, Atp11a, Cd177, Pdia6,
Steap4, Helz, Ceacam14, Prox2, Catspere2, Mvb12a, Ighg2c, Rnf185, Mmp23, Abcc9, Pcmt1, Gpatch2l, Nhlrc2, Sp140l2, Mpi, Elk3, Arhgef15, Eif1ad19, Abcc6, Paics, Tmcc3, Fmnl2, Hoxb6, Tmem218, Trrap,
Ccna2, Lrguk, Chsy1, Sv2c, Pde7b, Zfp639, Cnn2, Invs, Pdcd1, Rpl18, Mcc, Gpn2, Wipf2, Exosc7, Dalrd3, Asb8, Lyplal1, Mtap, Pdik1l, Laptm5, Cabin1, Gosr1, Ugt2b36, Gpd1l, Trbj1-1,
Vash1, Zfp790, Uchl5, Cdc20, Coq10a, Bbx, Nbl1, Sun5, Mrps33, Usp19, Vps37a, Gzma, Tox3, Etfa, Isca1, Acvrl1, Ganab, Ms4a6b, Tm7sf3, Pnpt1, Zmym3, Sh2d4a, 6820408C15Rik, Tubgcp2, Dera,
Nrsn2, Tekt3, Simc1, Picalm, Nat2, Mrpl21, Snx15, Sval2, Vmn1r33, Gm42791, Angpt1, Samd5, Scarb2, Garin5b, Slc6a13, Zfp825, Mx2, Nectin3, Sult5a1, Wnt3a, 1700020L13Rik, Gm11146, Msrb2, Zfp541, Traj40,
Gm10644, Vwce, Ptpn9, 1810009J06Rik, Nopchap1, Rhob, Zfp65, Slc3a2, Tbc1d5, Hmx2, Tmco5a, Gm6871, Gsc2, Fbxo7, Slc26a3, Epb41l2, Or8h8, Ubqlnl, Akap7, Tedc1, 4930474N05Rik, Gm10401, Lrrc32, Traf7, Thnsl2,
Efcab3, Lrrc8c, Ahsg, Slamf7, Star, Epc2, Mamld1, Pspc1, Zfp267, Pnpla6, Slc23a2, Znhit6, Bckdk, Klk13, Or13a21, Npy, Fstl4, Tm4sf1, Acbd5, Itpkb, Tyk2, Rsad2, Gmip, Lbp, Pkmyt1,
Adh6a, Pcdhb11, Ifit1bl2, 2810408A11Rik, Klhl11, Sart1, Fam219b, Ccn3, Ogfrl1, C8g, Slamf9, Cfap74, Gphn, Prss41, Rpl3l, Exo5, Tmeff2, Asrgl1, Lmo4, Ski, Zfp182, Six3, Ro60, Dhrs7b, Zswim6,
Abcc1, Ctif, Slc7a2, Eif5b, Marf1, Evi2b, Hspb9, Ftl1, Sdhaf2, Kdelr1, Snx14, Cpsf1, Rnf152, Tspan8, Slc25a29, Gpx2, Catsperd, Exoc6, Gpr137b, Anapc13, Gmpr, Mul1, Azin2, Nufip2, Rab30,
Bmp8a, Hc, Ms4a6c, Brd8, Dhrs13, Sinhcaf, Col6a2, Evpl, Usf1, Abl2, Klhdc10, Igkv13-84, Trib3, Dgkz, Hps3, Tcap, Or13a25, Max, Actr6, Rpp40, Prpsap2, Wdr75, Paip1, Rnf182, Rabepk,
Smo, Rergl, Il12rb1, Zfp438, Treml1, Tyr, Selenoo, Megf8, Sik2, Sgk1, Tcstv1a, Hspa12a, Mtm1, Tacr2, Tcstv6a, Vxn, Sh3glb1, Entpd1, Dnajc1, Or12e8, Arpp19, Wdr5, Prkag1, Shroom1, Gm8257,
Ranbp3, Gckr, Hsbp1, Lonrf3, Mettl27, Crybb1, Me2, Rpl36a-ps1, Fars2, Rbm17, Or4k37, Itpr2, Slc22a1, Tc2n, Hdac8, Msl2, Atg2b, Coxfa4l2, Gm28372, Pcsk1, Ptprcap, Erich1, Thsd4, Hmbs, Snx17,
Tmed8, Icam2, Tmem74b, Or13a28, Cstf2, Ndrg4, Bcl2a1c, Kbtbd7, S100a3, Scpep1, Rims4, Nxt1, Nf1, Gm9956, Rchy1, Usp25, Klhl28, Ilkap, Atp6v0a2, Krt19, Trbj1-3, Gpsm3, B3galt1, Megf9, Igf2r,
Chd3, Ckap2l, Ighv1-61, Hps1, Hnrnpr, Ammecr1l, Trgv6, Adam18, Stra6l, Sipa1, Cpsf3, Syf2, 2010109A12Rik, Slurp2, Wdr36, Rab28, Stard9, Pno1, Asb18, Ppp1r1a, Mrpl1, Sowahc, Map3k14, Slc45a3, Mybl2,
Kpna6, Actr3, Copg1, Ripply2, Heatr6, Arhgef37, Ttc28, Bhlhb9, Wbp11, Ackr3, Mfrp, Prr15, Or2y6, Drc8, Pate3, Tp63, Or8s10, Faap100, Creg1, Cbr3, Rbm14, Trip10, Gnb4, Ctf2, Lrrc78,
Zfp329, Hnrnph3, Msrb3, Rbl1, Dhx38, Nhlh1, Npffr2, Msantd3, Eif5, Plp2, Aoc1l1, Rsf1, Nle1, Gm10113, Skint8, Nwd1, Zc3h7a, Ppp1r3a, Itga4, Zfp707, Mcm10, Arl5c, Dtwd1, Rad51, Zscan21,
Sstr4, Thrb, Fam219a, Igkv3-2, Gas7, Sorcs2, Gm28308, Clasp1, Klk1b11, Fam171a2, Fam181a, Dnmbp, Chst14, Gstt1, Pfkm, Nucks1, Yme1l1, Lpar1, Brf2, Dlst, Tmem217, Abhd14b, Ftsj1, Pomgnt1, Tnfsfm13,
Hif1an, Slc7a8, Lsm8, Ndufs1, Lao1, Cela3b, Jph4, Fanca, Dyrk1a, Syce3, Dusp23, Hsdl2, Sirpb1a, Lrrc52, Esrrb, Adap2, Rad9b, Irak1, Mvp, Or10q1, Mrpl2, Batf3, Fsd1l, Gcg, Actl7a,
Gm14403, Il1f10, Zfp385b, Popdc2, Mlh1, Gmfb, Mapk9, Srd5a1, Slc44a5, Tgfbr1, Prss35, Cep76, Fah, Icmt, Lmo2, Tor1a, Ppp1r1c, Faxdc2, Clcn6, Iffo2, Itih4, Ptgr3, Kctd19, Cd86, Igf2bp2,
Rbm42, Spin1, Aagab, Slc25a53, Sppl2a, Orai1, Slc23a3, Rnf14, Lekr1, Igsf1, Bex2, Ackr5, Mtrf1, Or4c101, Akr1d1, Borcs5, Rsbn1, Pes1, Camk2b, Thap12, 4930519G04Rik, Zfp518a, Ift80, Chmp6, Adh7,
Slc46a2, H1f8, Ttc38, Plcb2, Katnip, Krt16, Rnase2b, Dus4l, Dcbld2, Emg1, Isoc1, Ankrd33, Sash3, Gbp5, Vwf, Tacr1, Msln, Pik3r6, Gng4, Anp32a, Alyref, Tdrkh, Hsd17b1, Nicol1, Med13,
Srfbp1, Tgtp1, Bet1l, Glipr1, Tspyl1, Ifi207, Khdrbs1, Fam228b, Sppl2c, Edem3, Zfp654, Phlpp2, Nfu1, Siglech, Ccm2, Znhit1, Rnase12, Tph1, Khdc3, Zfp451, P2rx6, Usp13, Cyb561d1, Cops9, Mrc2,
Pecr, Eno2, Tbx6, Mphosph8, Wdr45b, Ddah1, Hoxa3, Maff, Spop, Tspoap1, Twf2, Fam131b, Slc35b1, Pla2g7, Fancb, Ttll4, Slfn4, Gm21411, Ctxn2, Il6st, Bsdc1, Ear6, Clcnkb, Pgf, Fosl2,
Smco4, Tspan10, Epha4, Hmgcs1, Pde6d, Ackr2, Myo5a, Atp4b, Wdr44, Ankrd28, Ttc33, Klc3, Sack1e, Mrpl40, Ggct, Runx2, Samd13, Zfp971, Irak1bp1, 4930523C07Rik, Ccdc166, Prickle4, Il2rb, Dync1li2, Suclg1,
Zfp592, Shfl, Dse, Lrrc39, Xkr8, Sv2a, Pabpc5, Eef2, Pou6f2, Polr2i, Bach2, Lsp1, Chrne, Trbj1-4, Hnrnph2, Gja5, Zfp511, Kif5c, Tmem9b, Cdkn1c, Prss40, Zbtb7c, Cep192, Mmp27, Ccdc141,
Pcdha9, Gpx3, Pard3, Ntf3, Lsg1, Nt5el, Or10d1c, Mdk, Pex13, Plcl1, Glis2, Etv1, Agbl3, Fam174a, Clec7a, Insig1, Tle7, Cd180, Nudt16l1, Slc25a22, Vamp8, Glcci1, Nfkbib, Zdhhc13, Cck,
Copa, Maml1, Triqk, Tmem239, B130006D01Rik, Myrip, Aspg, Cox20, Npff, Slc31a1, Jmjd1c, Aadacl2fm3, Zfp174, Dennd10, Myf5, Spred2, Lrrc2, Rpl18a, Zbtb21, Cela1, Aldh1a3, Has3, Fam72a, Gnrhr, Wee2,
Prrt1b, Or1e1f, 9230112D13Rik, Eefsec, Lyrm7, Ndufa10, Urah, Apcdd1, Hyal3, Arhgef16, Ppp1r9b, Ctu1, Ca7, Stoml2, Actl6a, Clec2h, Dut, Ngdn, Spef1, Memo1, Pstk, Tmx2, Spdye4b, Sf3a2, Rdx,
Ssc4d, Actn3, Commd10, Dkk4, Prim1, Fshr, Ipo13, Fkbp11, Npepl1, Cstb, Stom, Ift70a1, Rnls, Npas2, Snrpe, Slco2a1, Ccn1, Uts2, Vps37b, AU018091, Tmem258, Snhg11, Aff4, Grm3, Patl1,
Hmox2, Aox2, Gm28269, Tmem156, Plekhm3, Psmb1, Cacna1c, Galnt6, Faah, Stab2, Il15ra, Bltp3b, C1ql4, Tmem178b, Cerkl, Chtop, Slc16a11, Nrn1l, Cenpt, Agxt, Ulk3, Ipcef1, Clcn7, Mtco1, Mcm4,
Mblac2, Il17rd, Il20ra, Pcsk1n, Gypc, Aldh6a1, Limk2, Grhpr, Sem1, Duxf4, Lpar2, Mag, Oxgr1, Il4, Gna13, Psenen, Nkx2-9, Psmd9, Rfwd3, Tmem270, Tfap4, Cdk8, Smarcc2, Bmp15, Slc25a15,
Ptpa, Zfp740, Rfx4, Dad1, Dusp6, Anks1, Timm13, Col6a3, Or8s2, Clps, Tmprss7, Gm6619, Clcn4, Eif1b, Tmed10, Gulo, Prcc, Reep4, Tshz3, Ptpn2, Irx2, Ppp6r1, Ubxn8, Gm9758, Gm3604,
Sh3rf3, Enkd1, Slc43a1, Tubb4b, Capn7, Xbp1, Gata6, Fasl, Atp5mg, Hgd, Pttg1ip2, Ndufb6, Tppp, P2rx7, Morc3, Dync2li1, Ddhd1, Slc67a2, Pnpo, Rad54l2, Il6, Clec4a1, Scrn1, Dop1b, Speer4e2,
Plagl1, Lhx8, Cdkl2, Krt42, Plk4, Ctsk, Rnase13, Sptbn4, Imp3, Tnfrsf21, Neto2, Vmn2r107, Prss44, Bcl2l1, Mitd1, Trim46, Armc12, Aif1l, Fabp12, Nhej1, Gm7168, Cyp4f13, Nkg7, Col17a1, Mtcl3,
Uqcrc2, Mrpl33, Rps14, Cdc42, Atrip, Gm26920, Sc5d, Mtnd5, Bdkrb2, Lgals7, Gm37388, Fbxl22, Xaf1, Dennd2c, Cypt12, Pnliprp1, Casq2, Efna4, Shkbp1, Zfp326, H2bl1, Id3, Pelp1, Tma16, Tnfaip8,
Pkn3, Sesn1, Mapk13, Tor1aip2, Apool, Camk1d, Pros1, Qsox2, Sco1, Klhl21, Dnajc27, Rgs4, Trpc4, Ano2, Scrt1, Grb2, Amigo1, Xirp1, Glis3, Nuak2, Rer1, Fcer1a, Sprr2g, Bri3, Prr15l,
Traj41, Zfp40, Slc25a10, Rtraf, Lgals3, Sdk2, Bicdl1, Creb1, Zxdc, Cfap97, Cfap263, Dnajc10, H1f1, Anapc15, Ddx59, Appl2, Sema6a, Nup62cl, Gm826, Vmn1r90, Mms22l, Stra6, Fam193b, Nedd8, Grsf1,
Cobll1, Suox, Washc4, C130050O18Rik, Drc4, Tbx2, Mst1r, Tut7, Hdac5, Zfp239, Fsd1, Cldn24, Ube2b, Mpzl3, Pole3, Trim23, Rftn1, Hao1, Tet1, Cd3e, Ypel3, Ighv1-26, Hnrnpab, Cadps2, Cep250,
Dph1, Sarnp, Serpinb6e, Gp1bb, Catip, Scaf8, Fnbp1, P4htm, Dzip1, Spink11, Ankrd12, Zgrf1, Calhm5, Slc38a7, Kif21b, Acer3, Znhit2, Ms4a1, BC061237, Eeig1, Cyb561a3, Serpina12, Or13c7d, Psma1, Tub,
Pom121, Eif5a, Tekt1, Apobec3, Ikzf5, Panx1, Prdx5, Sec63, Rbsn, Kcns3, Gprasp2, Mfap2, Cxadr, Sbk3, Itga1, Alx3, Gzmd, Tsnaxip1, Ociad2, Tmem116, Ube2e3, Cmtm2b, Fgf18, Qtrt2, Ccdc192,
Asic3, Ppp1r36dn, Rcan3, Prrg4, Or4f61, Chil6, Sil1, Csmd1, Adprhl1, Ndufb9, Gm5089, Vim, Cst5, Ccdc90b, P2rx5, Fam221a, Ighv6-4, Prmt2, Avp, Itpr1, Rreb1, Osbpl3, Ecpas, Ubc, Tdrd3,
Atad3a, Cpxm2, Mtmr4, Bpifb9b, Aass, 9930022D16Rik, Setd6, Plekhg2, Gpr68, Adamts12, Hebp2, Bcorl1, Cd320, Cysrt1, Smg7, Gprc5a, Vps28, Dhrs1, Mettl1, Rp9, Csad, Frmd4a, Ephx4, Dsp, Acap2,
Bcat2, Necap1, Tpgs1, Idh3a, Rpl27, Ppbp, Msmp, Arpc5, Ssr1, Trim12a, Hax1, Kdm4d, Ftl1-ps1, Cd302, Dpm2, Rnf41, Klhl23, Pakap, Slc35f2, Lgalsl, Fkbp15, Zmym6, Cln6, Top1mt, Scamp4,
Nphp1, Gm4952, Gm20661, Chmp4c, Oaf, Adcy10, Ppp2r2a, Pcdha3, Pim2, Ighmbp2, Lck, Herpud1, Akap8l, Trit1, Eif4b, Actr5, Adgre4, H2bc21, Mapkap1, Spmip9, Or2y3, Fcho1, E2f2, Lhfpl2, Ceacam20,
Mrpl45, Srsf5, Fanci, Kbtbd11, Tpcn2, Rps19bp1, Tas2r41, Iqsec1, Mgst1, Prl4a1, Rtp3, Duox2, Slc19a2, Alox8, Ucn, Spata2, Zbtb41, Usp17lc, Naip2, Trim54, Rps6ka2, Eef2k, Sbf2, Dynlt3, Oasl2,
Paip2, Tmem119, Gm19684, Rida, Mrps15, Ehmt1, Serpinb5, Gm9821, Hddc2, Slc7a5, Cisd3, Rnasel, Hpgd, Cxcl3, Skint11, Rem2, Fam50b, Ptar1, Atg101, Grwd1, Armcx6, Med10, Prmt6, Tmem35b, Thoc2,
Tbcb, Galt, Lurap1, Clmp, Alg13, Capn12, Prkcb, Ube2n, Pramel17, Angel1, Arhgap42, Gm20479, Ehmt2, Tnfrsf1b, Klhdc7a, Tcp11l1, Kansl1l, Nhp2, Snx33, Fancm, Mpz, Amotl2, H2bc4, Gabrb1, Ccdc85c,
Mief1, Pdlim3, Qprt, Slx4ip, Krtap26-1, Pa2g4, B3gnt3, Ppa1, Serpinb9b, Grp, Lpin1, Gdf9, 5730522E02Rik, Spsb1, Gm49486, Sytl4, Dnase2a, Fam181b, Pjvk, Slx1b, Styk1, Pdcd6, Ccr1l1, Ppp4r1, Cp,
Or14a256, Pml, Tph2, Pusl1, L1cam, Spata31f3, Nap1l5, Pex5, A630095N17Rik, Haspin, Or2at4, Cenpm, Csmd3, Galnt4, Dnah10, Il27, Kifc2, Tial1, Elavl1, Egr1, Pcdh9, Ccdc121rt2, Kntc1, Rsbn1l, Acad11,
Dync1h1, Slx9, Napepld, Slc1a6, Cux1, Or14j4, Thap4, Snrpd2, Fam20b, Sumo1, Capn13, Albfm1, Slk, Atp6v1c1, Rad50, Npw, Clasrp, Cenpk, Hint2, H2-DMa, Pals1, Gm9903, Ell2, Or2ak6, Mrps5,
Catsper1, Kif7, Hes3, Gstm1, Lrp11, Acad9, Prkcg, Adrb2, Mtss1, Lage3, Rbm11, Trpv1, Zcwpw1, Dnajb4, Copb2, Arhgap35, Podxl2, Eif4g1, Mtfp1, Coro2b, Or2y1f, Tut1, Gm20830, Efcab9, Mtnd4,
Cpne2, Parva, Slc35f5, Tnpo2, Lztr1, Syt1, Lag3, Zfp809, Foxf1, Il16, Srsf11, Sar1a, Or4c123, Map3k11, Bnip3l, Asnsd1, Ptges3l, Kiaa0100, Pah, Fgl1, Traj17, Tspan11, Vmn1r185, Trim60, Zswim3,
Spaca4, Map1lc3b, Rara, Ptgr2, Neurl3, Rasgef1a, Ubash3b, Spata31d1e, Lrrc3, Whrn, Bmp2, Zfp93, Hhipl1, Mpp3, Zfp606, Ccdc91, Foxp2, Rnf43, Pla2g3, Tnfrsf18, Furin, Tesc, Fuom, Ace2, Tctn3,
Gm20708, Ablim1, Gipc2, Slc66a2, Slc1a2, Or13c3, Eaf2, Tnfaip6, Sall2, Slc25a33, Gpihbp1, Pttg1, Pnpla3, Serpinb6a, Zfp637, Tnrc6a, Zmat3, Smr3a, Pcdh7, Fbxo10, Btaf1, Ttc17, Uox, Cct8, Scrib,
Mre11a, Phf2, Spg7, Ccdc154, Cox14, Aven, Ptma, Trim3, Mtx3, Il17ra, Med13l, Armc10, Syde2, Ano6, Cyyr1, Cop1, Cytl1, Dnal4, Wdr95, Rasgrp2, Dpysl4, Mmgt2, Ccr3, Wdr59, Ctsb,
Hcfc2, Nod1, Erp27, Soat1, Glra3, Klc4, Nms, Fbxo42, Bcl6, Ccar1, Clns1a, Angptl4, Il10rb, Chrna7, Fgfr3, Whamm, Atl2, Csf2ra, Svs3b, Rhbdf2, Parpbp, Carmil2, Abhd10, Tecta, Nek9,
Dlg4, Ly6k, Tram1, Arhgef18, Tmprss12, Bet1, Kif2a, Senp1, Zfp938, Acap1, Cxcr5, Smim17, Gck, Galnt15, Tmem200b, H2-T25, Susd2, Zc3h11d, Mycn, Mgam, Gap43, Nrf1, Mrpl49, Gp5, Cplx2,
Ropn1l, Srprb, Pspn, Gm14325, Peg3, Serpina3k, Ca9, Fgf21, Gm49948, Pdcd7, Pcdha11, Duoxa1, Zup1, Fbln1, Nek1, Lkaaear1, Fabp7, Clock, Crem, Orai2, Pgap1, Asb1, Mapk7, Rfx3, Gtpbp1,
Cep112, Tcof1, Psap, Plcd4, Gm5464, Igsf5, Mbp, Cdc42ep4, Foxj3, Ctc1, Cyp2j6, Glrx2, Rpn1, Fap, Prr7, P3h3, Lrrc57, Myo5c, Acss1, Lman2l, Ccar2, Tnks, Cnot6, Or6b2b, Dusp14,
Zfp157, Ugcg, Tgfbi, Aldh16a1, Zc3h15, Efr3a, Fkbp3, Rcc2, Rab2a, Csf2rb2, Ints7, Spag8, Lrp5, Cel, Sap30l, Clp1, Ncaph2, Cd300lb, Abcc2, H2-T27, Elmod3, Lgals9, Filip1, Phf23, Ankib1,
Ier3, Trbv21, Calm2, Nt5e, Npc1l1, Atp6v1g3, Bag6, Chek2, Tmem184c, Sag, Sacs, Dnaaf8, Sdhaf4, Dnmt3l, Chd2, Coa7, Ifnar2, Bglap2, Nrk, Ifitm3, Hikeshi, Cc2d1a, Kdm5c, Zfp316, Mpped1,
Drc12, Gpd1, Nat10, Dgki, Aspa, Hoxa1, S100a1, Fut8, Vill, Tnrc18, Git1, Eif4g2, Pcf11, Kirrel2, Unc13d, Fignl2, Emsy, Nfic, Gdap1l1, Elovl7, Nt5c1a, Hdac10, Cnot2, Gtse1, Or11g2,
Plin5, Pigm, Mafk, Rasal2, Arl4d, Pglyrp2, Bcl2a1d, Mroh7, Tcp1, Lsamp, Cox8a, Stoml3, Grb10, Nxpe5, Rbis, Or51i1, Impg1, Lcp1, Gm2237, Gprc6a, Mettl3, Zbtb22, Prpf4b, Cldn14, Fig4,
Rpusd4, Nuggc, Gm10800, Tmem18, Gpr85, Cdc7, Dand5, Igfbpl1, 1700031F05Rik, Zfp652, Hoxc5, Morn4, Nos1ap, Ap1s2, Cngb1, Rrp1b, Gm21974, Hip1r, Apaf1, Igkv3-12, Acod1, Qtgal, Cfap299, Rai14, Gm27021,
Ecel1, Teddm1a, Gm10428, Snapc3, Spta1, F930015N05Rik, Zfp970, Pclo, Erfe, Fam240a, Rab13, Pcbd2, Wfdc15a, Nop9, Cited1, Wdr47, Mkrn3, Wasf2, Gsdma2, Hsbp1l1, Klhdc7b, Tpp1, Foxc1, Mtmr14, Pir,
Rpl39l, Ghrl, Fcgr1, Mapk11, Lhx1, Dusp22, Bid, Zfas1, Gdf5, Cacnb3, Pdpk1, F11r, Kifc3, Cldn7, Cd27, Phf14, Pebp4, Wdr18, Slc27a3, Tgfbr3, Vcpip1, Tor4a, Chaf1b, Sdc2, Cdc50b,
Gm42543, Or3a1b, Kdg4, Ca14, Tex10, Rgl2, Ifi30, Slc35a3, Slain2, Rars2, Mov10l1, Tacr3, Itgb3, Wrap53, Cibar2, Fgf16, Klhl7, Eipr1, Srcin1, Crisp2, Prkag3, Zfp1004, Frem1, Cdhr3, Slc38a6,
Cpt2, Epn3, Fcna, Kcnq1, Dchs1, Ampd2, Utp20, Ccdc149, Terf2ip, Ap5s1, Fut2b, Triml1, Mapk8ip3, Gdf15, Card19, Apbb3, Med29, Pcna, Vps11, Umps, Rnase4, Grin2c, Rims2, Aurkb, Dync2i1,
Pik3ca, Srcap, Jak3, Tmem125, Serpina3c, Pus10, Chodl, Mib2, Tas2r119, Ndel1, Bmp2k, Actr1b, Tbc1d30, Hoxc9, Cd93, Plekhb2, Mctp1, Or6k4, Arl15, Coq5, Mrps25, Gpc5, Phpt1, Or2v2, Plscr4,
Lbx1, Sit1, Atoh7, Mptx1, Mrpl43, Vmn1r230, Cox17, Bpifb6, Syk, Pbxip1, Copz1, Ahsa2, Cttn, Rangap1, Edrf1, Vapa, Tor3a, Or9s14, Ift22, Rac2, Or4c120, Lad1, Scn8a, Cdkn2b, Tmem202,
Capza1b, Bccip, Slc20a2, Isyna1, Tada1, Spink13, Syt5, Krt71, Szrd1, Snapin, Bcdin3d, Eprs1, Insyn2a, Lrrc20, Zfp422, Anks6, Cblb, Galntl6, Tvp23a, Hunk, Ms4a14, Thsd7a, Lama1, Rab4b, Chd6,
Rfx8, Gas1, Ncbp3, Arhgap39, Copb1, Trim42, Or8b39, B4galt5, Nr2c2, Phlda2, Adipoq, Hs3st5, Psat1, Aqp4, Adam7, Gins2, Lmf2, Ints12, Fis1, Or8s5, Akr1e1, Rhobtb3, Zfp523, Syt15, Gls2,
Alox12, Tm4sf19, Pms2, Batf2, Cgas, Sod2, Homer3, Maf1, Mllt1, Cpt1b, Chac1, Fam221b, Hbb-y, Cox8b, Snx6, Krt8, Gsg1, Coq4, Opn4, Pnpla7, Scg3, Rpa1, Taf15, Ttc14, Zfp1003,
Foxn3, Qrfpr, Or4c10, Med25, Gh, Madcam1, Exoc1, Ift43, Utp4, Prmt5, Mab21l4, Kel, Fbln7, Malt1, Ikbke, Chrna4, Il1rl1, Eif3d, Mepce, Flvcr1, Flt3, Gpr39, Yod1, Dhrs4, Rab26,
Rsu1, C2cd4c, Rpl6, Plekhs1, Gk5, Pip4p1, Tifa, Gins3, Trbj1-2, Cpq, Trim72, Gm14137, Nktr, Or4e1, Pinx1, Abcg5, Kat7, Stt3a, Syngr4, Tfr2, Hid1, Phf7, Syndig1, Mro, Snrpd1,
Tsc1, Cnppd1, Pcsk5, Rint1, St6gal2, Hsd17b4, 4921504E06Rik, Tcf20, Trp53i13, Rab11b, Gm8212, Gsta3, Vkorc1, S1pr1, Gnaq, Slf1, Mtnr1a, Asf1b, R3hdml, St6galnac3, Rtcb, Serpina1f, Tlk2, Mef2a, Map7,
Cntnap5b, Fdft1, Ighv5-6, Dnase2b, Sco2, Vmn1r215, Arfgap3, Slc20a1, Deup1, Zfp560, Dph6, Vip, Psme3ip1, Pdk3, Chp1, Coro7, Gfod2, Adck1, Helt, Mfap3l, Gabra2, Icos, Ankrd29, Sulf2, Ubl5,
Sdc4, Zfp982, Srp72, Or1l8, Vps26b, Atg9b, Tnni3, Rbm8a, Kcna2, Pdha2, Tnfaip8l2, Minpp1, Slc39a5, Ptpn14, Pfdn2, Senp5, Fundc2, Epha7, Gm42674, Slc25a5, Rab25, Vmn2r65, Naa30, Hmgb2, Rpl5,
Kcnc2, Bad, Grn, Ooep, Icam4, Nkain4, Smpd1, Tube1, Rarres1, Krtap19-9b, Atl1, Cdh15, Sdr39u1, Nradd, Pkig, Uqcc6, Zfyve9, Slc30a1, Srebf1, Gm9376, Rapgef2, Nrxn1, Slc25a20, Dlec1, Mettl6,
Gpx5, Gcnt1, Zfp786, Stc2, Vsnl1, Mgst2, Sirt7, Bckdha, Ppp1r3e, Vsig8, Efcab12, Ccl17, Rnf167, Chrnd, Ank, Apobr, Cdc42ep3, Papolg, Ankrd1, Spink5, Ces2f, Ms4a19, Gpr84, Gins4, Morn3,
Igkv1-35, Akap3, Sec61a2, Atp5f1b, Tasp1, Mpo, Cstdc2, Arid3c, Plekha4, Ppp3r1, Fam3b, Vpreb3, Zfp526, Mea1, B2m, Mtf1, Uba6, Ehbp1, Ccdc122, Kng1, Shox2, Sms, Ywhaz, Tacc2, Tmem163,
Ift122, Fbxl14, Stab1, Eif2ak3, Themis2, Ccdc78, Nxph2, Parn, Sult1a1, Mplkip, Calca, S100a4, Ppp3ca, Pigyl, Cd14, Gtf2e1, F830016B08Rik, Ptgds, C3, Thap2, Parp8, Aqp8, Cisd2, Trmt11, Brk1,
Tas2r107, Fcsk, Pex12, Rhod, Or51b6, Gpat2, Rpl27rt, Gapt, Ssb, Atf7, Wnt5b, B3galnt1, Klk4, Rab40c, Ttc8, Sun3, Tspan6, Fxyd6, Dlx2, Cnnm2, Gtpbp4, Atosb, Arl6ip4, Man2a1, Vma21,
Dusp2, Zfp958, Rundc3a, Vmp1, Cyb5r1, Cplx4, Ago1, Mat2b, Lin37, Tbcc, Serpini1, Crb3, Creg2, Zfp975, Serping1, Rap2a, Prr5l, Grk1, Apol9a, Smarcd2, Ucn2, Alas1, Pycr3, Lrrc10, Cnga3,
Usp36, Slc41a3, Enpp4, Ergic3, Fads6, C2cd3, Nupr2, Grik5, Flg, Epb41l5, B4galnt2, Ncstn, Spdye4c, Mpnd, Rpp38, Krtap29-1, Hint3, Tmem89, Plcg1, Cntnap2, Igfn1, B3galnt2, Ppp6r2, Hoxa11, Atl3,
Pnp2, Krt9, Armcx3, Hic2, Eif3j1, Dtymk, Cks1b, Or2j6, Tec, Zfp729a, 4930544D05Rik, Irf8, R3hcc1, Cd200r1, Egf, Gm28778, Ifi27l2a, Toe1, Best3, Ip6k2, Zfp784, Caap1, Scrn3, Or2b6, Snai1,
Jsrp1, Zc2hc1a, Ift38, Slc25a1, Arid1a, Donson, 4933408J17Rik, Dcaf4, Slc61a1, Iqcf3, Otos, Mta3, Hoxb9, Kifc1, Ormdl1, Atad5, Gpx7, Hddc3, Elob, Ryr2, Pard6b, Nat3, Patz1, Egln3, Bpifb2,
Syncrip, Ech1, Ufm1, Jkampl, Gda, Rnf149, Cfap47, Ccdc28b, Prkd1, Slfn3, Zfp28, Pbx1, Trhde, Immp1l, D430041D05Rik, Bex1, Dcaf15, 4930470P17Rik, Dll3, Heatr3, Mnat1, Mdfi, Crat, Nkx2-2, Rnf6,
Tpd52, Pcyt1b, Zfp106, Cfap20, Taf9, Kmt2e, Gcgr, Prr12, Gm12353, Aste1, Sypl2, Fras1, Slc4a3, Lrrn1, Lrrc8e, Numb, Spata7, Brox, Rlim, Gal, Mycbp, Hoxd1, Vps72, P3h4, Ppp1r3c,
Pbx4, Fbxl2, Pla2r1, Ppp2cb, Lrrc73, Slc22a12, Lap3, Gstp3, Lrrc28, Lfng, Marveld2, Ccdc28a, Traf3ip3, Fstl5, Prpsap1, Slc38a10, Tgfa, Traj6, Or5h19, Gtf2i, Ppp1r42, Trim56, Ubn2, Bst1, Mettl21c,
Pacrg, Prpf18, Ly6i, Ccdc148, Vangl2, Reg4, Dnajc21, Ptpn18, Frat1, Cyb561, Nppa, Ntn1, Ms4a4b, Htra2, Zfp940, Gm4553, Yipf2, Adgrg1, Fabp6, Psmc3ip, Itga9, Ubr5, Csrnp1, Ndc1, Ifngr2,
Lat, Dennd2d, Brip1, Vmn1r21, Ldb1, Or6c88, Mgat4f, Fam151b, Tbx15, Gpr149, Pam16, Sox4, Otud7a, Gipc1, Lyve1, Pcbp4, Slc9a8, Sohlh2, Jrk, Or5ak25, Klkb1, Gab2, Tgs1, Npnt, Pm20d2,
Ecsit, Polr2j, Pdpr, Gm5431, Tor1aip1, Selenbp1, Dedd2, C1ra, Slc24a2, AU040320, Wdr83os, Heca, Atp8b3, Krtap13-1, Mzt1, Rbp1, Flnc, Arhgap17, Rcn2, Srsf12, Armc8, Ccdc7a, Cnot9, Cer1, Vps18,
Pdzk1ip1, Cerk, Adh5, Arl5b, Msmo1, Rem1, Dpysl5, Ak8, Slc10a7, Gm17655, Chchd4, Tcf19, Slc37a4, Pin4, Ddx47, Bud13, Armh1, Gm4491, Cystm1, Borcs6, Cpeb4, Cox8c, Gprc5c, Or1p1, Tusc3,
E4f1, Sptlc3, Sash1, Ccr2, Cklf, Ptprc, Eaf1, Gm8229, Spag7, Tmem265, Eno1, Odf1, Nxt2, Atp7a, Sra1, Sod1, Mapk15, Acsm1, Eya2, Thoc6, Crym, Elf1, Glmn, Parp12, Garre1,
Gng11, Or5b94, Utp18, Fpr3, Ermard, Cdc25a, Ephb1, Mef2d, Xpo7, Sntg2, Cavin3, Eme1, Rundc1, Arl6ip5, Vegfa, Mzb1, Duoxa2, Nosip, Bahcc1, Ptrhd1, Spib, Fbxw10, Gnao1, Iscu, Btnl9,
St6galnac4, Clrn1, Casp8ap2, Ldhb, Saa4, Prepl, Klk1b8, Nckap1l, Tmem154, Supt3, Tbc1d13, Tlnrd1, Ubac2, Fermt1, Ffar3, Kctd12, Gpr12, Tdrd6, Aatk, Dbndd2, Zfp551, Myl10, Ereg, Zfp804b, Epb41l3,
Tbr1, Or5p58, Cxxc5, Hira, Sh2b3, Hus1b, Ctsw, Serpinb7, Pcdhgb6, Pwwp2b, Gtf2ird2, Fbxo45, Liph, Or5p5, Gpx6, Eps8, Hapln1, Tspan4, Ccdc63, Hus1, Impa1, Pbld2, Adam23, Gimd1, Nek6,
Skap2, Carmil3, Gypa, H1f5, Fermt2, Plekha2, Or2aj4, Pef1, H2aj, Gtf2a1, Crb1, Melk, Ybx2, Gm10721, Atad1, Lmbrd2, Lcn5, Ube2z, Hdac4, Trav5-1, Cadm2, Phex, Maged1, Pik3r3, Flvcr2,
Itm2b, Atg16l2, Atf3, Slc2a3, Alpk1, Vps13d, Lypd11, Plxna4, Svep1, Kcnk6, Sdcbp, Jph2, Pgk1, Srgn, Zfp457, Cic, Atp6ap1, Uhrf1, Sugt1, Gm20431, Cav1, Dnajb12, Gm10717, Kalrn, Ifit3,
Or12e1, Or11h7, Leprot, Emc7, Grk5, Tcl1b1, Mgat4d, Bok, Srsf2, Kmo, Alkal2, Gm11037, Zfyve21, Igfbp1, Mcidas, Atrn, Ccnb3, Klhl30, Jrkl, Zfp689, Nucb2, Srr, Sult6b2, A830031A19Rik, Or13e8,
Rgs2, Rasl12, Zhx3, Card9, Rab6a, Or51l14, Cxcl1, Ppcdc, Smarcd3, Trank1, Nasp, Synpo2l, Tlcd2, Cthrc1, Or10j27, Cryaa, Paqr3, Cnot6l, Ppp1r16b, 2310079G19Rik, Rps17, Arfgap1, Bmal2, Cavin2, Phlda1,
Gchfr, Trpm8, Gm27029, Tprkb, Pcif1, Utp15, Cnot12, Gucy1a2, Rps23rg1, Snrnp25, Birc7, Psma8, Pgm3, Doc2g, Inpp1, Dmrt3, Abcg8, Sult1d1, Col3a1, Aspm, Capza2, Kcnq2, Guca1a, Gm11992, Phka1,
Cdc42ep2, Prdm9, Vwa7, Gngt2, Glod4, Mob2, Nid2, Ighv2-5, Josd2, Hsp90ab1, Otub1, Spry2, 4921511C20Rik, Tceal5, Tcaf3, Gdpd5, Dedd, Stap2, Abhd14a, Gm13090, Adam19, Mef2c, Gm5591, Or12d17, Dot1l,
Gm20503, Ankrd11, Cyp2j7, Sh2d1a, Dcun1d2, Polr3b, Efna2, Gen1, Golph3, Echdc2, Nemf, Cfap126, Cdin1, Ccn2, Tnfrsf19, Lvrn, Ripk1, Emc4, Arfgap2, Mlf2, Pycr1, Ust, Plek2, Elane, Adora2a,
Cycs, Jakmip1, Ttc6, Rab14, Rom1, Aadacl4fm4, Golga1, Naa80, Stoml1, Cd5, Rpl39, Or52e2, Sh2d4b, Plcd3, Nprl2, Susd1, Psmb11, Prpf4, Kcnd2, Polk, Npy5r, Or6c68, Nphp4, St6galnac1, Asb15,
Atp6v1e2, Trav21-dv12, Reln, Mmp2, Apln, Arhgap27, Mvd, Lamtor2, Ptgfr, Slc6a21, Unk, Tk1, Mtus1, Dcc, Arhgef1, Thra, Cdh6, Mrpl52, Cd69, Fibcd1, Inhbe, Trim21, Lipf, Ankrd27, Tbc1d10a,
Wdr41, Man2a2, Entpd2, Klk10, Or10g1b, Bicdl2, Nr4a2, Or6k6, Lamp5, Ndufab1, Atp12a, Spatc1l, Msx3, Mex3c, Smim18, Ccdc88c, Kif13b, Psmd10, Bap1, Poc5, Ihh, Hmcn1, G3bp2, Lpxn, Mesp2,
Mn1, Cox6b2, Eif2ak2, Far1, Mrgprx1, Atp6ap1l, Slc25a14, Hopx, Ell, Pgp, Csn1s2a, Sgip1, C730034F03Rik, Sec11c, Exosc3, Spcs2, Mak, Brap, Acsl3, Tspear, Slc12a3, Snx27, Atg14, Igkv5-43, Cypt2,
Mbnl2, Gpc2, Ptges2, Hirip3, Prdm8, Cpa2, Tbx3, Zic1, Utp3, Hyal4, Ankle1, Chrac1, Zfp13, Xkr5, Tbp, Gtf2h1, Lyzl6, Spdef, Pld1, Adhfe1, Nrarp, Zfp493, Ppp2r2b, Cdc25c, Tstd1,
Cfi, Dusp5, Rab27b, Vmac, Slc2a8, Ptp4a1, Lrrtm3, Tldc2, Spindoc, Ube2d3, Rps6kb2, Upf1, Zfyve19, H1f3, Pkd1l1, Ighv1-82, Gm17720, Klhl32, Lsm6, Il18bp, Nupr1, Zfp169, Bbs9, Rbks, Nup54,
Amz1, Rhoh, Pank3, Rnf146, Prps1l3, Malsu1, Rae1, Coro1a, Alcam, Ccdc54, 2610318N02Rik, Prima1, Defb15, Smim12, Strbp, Cpne3, Camk1g, Sec61g, Rpl9-ps6, Slc15a2, Sh3gl1, Smurf1, Mroh2a, Ifna4, Ankrd52,
Insm2, Gramd2b, Cass4, Tpm1, Mcfd2, Zyx, Vmn2r60, Adcy6, Lrfn2, Fam90a1b, Srsf9, Selenof, Baiap2, Rbm43, Cpne8, Cd1d1, Sphkap, Rnf187, Urm1, Zfp292, Alg6, Adgrg5, Cd3d, Alg5, Aasdh,
Scfd2, Dpy30, Mapre2, Fam241b, Bmp1, Dmrtc1b, Gcm1, Slc25a21, Dop1a, Dnah17, Or6c209, Exoc1l, Them6, Ces1f, Smap1, Iah1, Efcab11, Zw10, Dohh, Recql5, Ap1g2, Med12l, Sp1, Mycbp2, Nptxr,
Cyp4f40, Nop53, Myh10, Map3k5, Nup43, Tas1r2, Pank2, S1pr3, Atxn10, Or5p50, Sstr2, Zfp57, Cfap221, Tnfsf18, Vps35l, Thy1, Krt17, Akr7a5, Crygf, Slc44a3, Lrrc4b, Il11, Rbm39, Or6c76b, Mvb12b,
Tmem167b, Cd209d, Nyap1, Dazap1, Grin2d, Rbm5, Crispld2, Rbfox1, Rnf151, Nme2, Nedd4l, Nop14, Hspbap1, Spire1, Nop2, Mtcl2, Dlgap4, Atp8b1, Cdkn1a, Vstm5, Gm5617, Mapk10, Gpr152, Cops5, Atp1a1,
Ccdc59, Pemt, Ildr1, Tmem41b, Mbd2, Abra, Psmc6, Ubtd2, Pex26, Ing4, Slc6a3, Itsn2, Commd4, Jpt1, Cep19, Irf3, Spaar, C2cd4b, Matcap1, Pex3, Ddx39b, Cyp24a1, Ugt2b34, 3425401B19Rik, Thoc2l,
Zbtb40, Hps4, Prpf39, Dnah5, Ccdc106, Nudt22, Tyw1, Itga5, Igkv4-57, C1s1, Ighv6-6, Folr1, Rasgrp3, Lin7b, Chd7, Or7g35, Traj37, Agfg2, Or4c121, Cmc1, Itgb1bp1, Cryzl1, Or13c7, Crip1, Zfp653,
Clec4b1, Pth, Gm20721, Vsir, 9030612E09Rik, Zswim1, Parp11, Prph2, Il6ra, 2310034G01Rik, Hps6, Rbm6, Dnai4, Rs1, Pcdhga7, Yy1, Pimreg, C1qtnf3, H2-T10, Stox1, Zbp1, Efcab7, Or3a4, Six5, Acads,
Pcdhac1, Adam17, Dsg1a, Erbb2, D8Ertd738e, Acaa1b, Gna15, Mphosph10, Orai3, Spon1, Agtr1b, Or4c12, Abca7, Ptpn20, Paox, Tmem106c, Mrs2, Shisa4, 2010106E10Rik, Acer1, Tspan7, Fam161a, Ror2, Rrp12, Zswim2,
Mien1, H2-M10.1, Ncan, Sfn, Oprl1, Or7c70, Yjefn3, Srpx2, Maged2, Kifc5b, Alox5ap, Ube2e1, Lsm7, Eva1c, Higd1c, Trim14, Or6c8b, B4galt6, Ppp1r8, Pllp, Pds5a, Pde3b, Sparc, Tmem121, Dcpp2
